Gene list: positive regulation of immune response (GO:0050778)
Species: Drosophila melanogaster
Database: FlyEnrichr library GO Biological Process GeneRIF Predicted zscore
Set type: genes predicted for the term from their co-expression with genes already linked to it

Genes (75):
- 18w (18 wheeler)
- Acsl (Acyl-CoA synthetase long-chain)
- AdamTS-A (ADAM metallopeptidase with thrombospondin type 1 motif A)
- AkhR (Adipokinetic hormone receptor)
- Apoltp (Apolipoprotein lipid transfer particle)
- bgm (bubblegum)
- CG3632 (uncharacterized protein)
- ck (crinkled)
- CrzR (Corazonin receptor)
- Dad (Daughters against dpp)
- dally (division abnormally delayed)
- daw (dawdle)
- Desat1 (Desaturase 1)
- Dif (Dorsal-related immunity factor)
- DNaseII (Deoxyribonuclease II)
- dsb (debris buster)
- Dys (Dystrophin)
- eas (easily shocked)
- Egfr (Epidermal growth factor receptor)
- Fas3 (Fasciclin 3)
- fbl (fumble)
- fon (fondue)
- for (foraging)
- foxo (forkhead box, sub-group O)
- fz2 (frizzled 2)
- Gba1b (Glucocerebrosidase 1b)
- Gbp1 (Growth-blocking peptide 1)
- Gk1 (Glycerol kinase 1)
- Gli (Gliotactin)
- GNBP3 (Gram-negative bacteria binding protein 3)
- HDAC6 (Histone deacetylase 6)
- Idgf2 (Imaginal disc growth factor 2)
- Idgf4 (Imaginal disc growth factor 4)
- Idh (Isocitrate dehydrogenase)
- if (inflated)
- Ilp6 (Insulin-like peptide 6)
- Indy (I'm not dead yet)
- Inx2 (Innexin 2)
- Itpr (Inositol 1,4,5,-trisphosphate receptor)
- Lapsyn (Leucine-rich repeat activity-regulated protein at synapses)
- Lip4 (Lipase 4)
- Lrt (Leucine-rich tendon-specific protein)
- Lsd-1 (Lipid storage droplet-1)
- Lsd-2 (Lipid storage droplet-2)
- ltl (larval translucida)
- magu (magu)
- mino (minotaur)
- modSP (modular serine protease)
- nec (necrotic)
- Nha2 (Na[+]/H[+] hydrogen antiporter 2)
- noc (no ocelli)
- ogre (optic ganglion reduced)
- PGRP-LC (Peptidoglycan recognition protein LC)
- PGRP-SD (Peptidoglycan recognition protein SD)
- PKD (Protein Kinase D)
- pug (pugilist)
- qsm (quasimodo)
- Sdc (Syndecan)
- Sesn (Sestrin)
- shd (shade)
- shf (shifted)
- SLC22A (SLC22A family member)
- SPE (Spatzle-Processing Enzyme)
- Spn42Da (Serpin 42Da)
- svp (seven up)
- Thor (thor)
- tkv (thickveins)
- Tps1 (Trehalose-6-phosphate synthase 1)
- tsl (torso-like)
- v (vermilion)
- vvl (ventral veins lacking)
- Wdr62 (WD repeat domain 62)
- whd (withered)
- wit (wishful thinking)
- wnd (wallenda)
